Organism: Homo sapiens
Source: Harmonizome dataset GeneRIF Biological Term Annotations
Set type: biological term
Association: gene-biological term associations from literature-supported statements describing functions of genes
Measurement: association by literature curation

Genes (287):
ABCB1, ABCC1, ABCC11, ABCG2, ADAM12, ADAM17, ADIPOQ, ADPRH, ADRB2, AIFM1, AKR1C4, ALDH2, ALOX12B, ALOX15B, ANXA1, ANXA2, APOA1, APOB, APOBEC3G, APOC1, APOE, APP, AQP2, AQP3, ARFGAP1,
ATP7A, AZU1, BAAT, BACE1, BCL2L1, BCS1L, BRAF, BRCA1, C3, CALR, CASQ1, CASQ2, CASR, CAST, CCL11, CCL2, CCL23, CCL27, CCL3, CCL4, CCL5, CCN2, CD14, CD163, CD1D,
CD209, CD24, CD247, CD28, CD40, CD44, CD47, CD8A, CDH1, CDKN1A, CEACAM5, CFTR, CHEK2, CLEC12A, CLEC4M, CLN6, CLU, CNMD, CNOT3, CNR1, CNR2, COL17A1, CRHR1, CRHR2, CRYAB,
CRYBB1, CRYGS, CSF2, CSNK2A1, CSNK2B, CTLA4, CTNNB1, CTSL, CXCL1, CXCL10, CXCL12, CXCL8, CXCR4, CYBA, CYBB, CYP11A1, CYP19A1, CYP2E1, CYSLTR1, CYSLTR2, DAG1, DCN, DIAPH1, DLL1, DLX3,
DNAJB11, DRD1, DRD2, DRD4, ELN, EP300, EPO, ERBB2, ESR1, ESR2, F2, F3, F7, FAAH, FADS1, FADS2, FCGR3A, FLG, FLT1, FN1, FOSL2, FOXP3, FTO, FURIN, GATA3,
GC, GCG, GDF15, GHRL, GIP, GJA1, GJB1, GJB2, GLI3, GNAS, GRPR, GSTP1, GZMB, H3-3A, HCRT, HDAC1, HIC1, HIF1A, HLA-B, HMGB1, HNF1A, HNF4G, HNRNPH1, HSD17B2, HSP90AA1,
HSPA5, HTR1A, ICAM3, IDO1, IFN1@, IFNA1, IFNG, IGF1, IL10, IL12A, IL17A, IL18, IL1A, IL1B, IL1RN, IL2, IL21, IL4, IL6, IL7, INHBB, ITGA2, ITGAV, ITGB3, JAK2,
JUN, KCNMA1, KIN, KLKB1, KRAS, LATS2, LCK, LGALS1, LGALS3, LILRB1, LIPE, LMNA, LTF, MAD2L1, MBL2, MFAP2, MICA, MIF, MIR373, MITF, MMP2, MMP9, MUC2, MYOC, NAMPT,
NCOA1, NCOA2, NFE2L2, NGF, NNMT, NPC2, NQO1, NR1I3, OXCT1, PADI2, PAPPA, PC, PDLIM2, PDPN, PEX7, PLAUR, PLK1, PRG2, PRKAR2B, PRKCD, PRKD1, PROX1, PRPF31, PTPN23, PTRH2,
RAG1, REST, RGS3, RHAG, RNASE1, RNASE2, RNLS, RPL3, SCN9A, SEL1L, SELP, SEMG1, SERPINA1, SERPINA3, SERPINE1, SERPINF2, SFTPB, SGSH, SLC16A4, SLC5A5, SMAD4, SP1, SPARC, SPINK5, SPP1,
SPRY2, SST, ST2, STAT1, STAT3, TAC3, TBCC, TDO2, TERF2, TERT, TGFB1, TICAM1, TJP1, TLR2, TLR4, TMEM47, TMSB4X, TNF, TNFSF10, TP53, TP63, TRD, TRG, TRPC1, U2AF2,
UBQLN1, UGCG, UQCRC2, VCAN, VDR, VEGFA, VWF, WT1, XPA, XPO1, YBX1, YWHAB

Gene set: amounts
